muscle cell development
Canis lupus familiaris, Gene Ontology annotations

The process whose specific outcome is the progression of a muscle cell over time, from its formation to the mature structure. Muscle cell development does not include the steps involved in committing an unspecified cell to the muscle cell fate.

Identifier: GO:0055001
Synonyms: muscle fiber development; muscle fibre development; myofiber development; myofibre development
Parent terms: is a cell development; part of muscle cell differentiation
Child terms with annotated genes: T-tubule organization (3); striated muscle cell development (76); vascular associated smooth muscle cell development (5)
Aspect: biological process
Evidence codes: IBA biological aspect of ancestor; IEA electronic annotation

Genes annotated directly (4):
- DMD (dystrophin): involved in, IEA; IBA
- MEF2A (myocyte enhancer factor 2A): involved in, IEA
- CHRNB1 (cholinergic receptor nicotinic beta 1 subunit): involved in, IEA
- KDM1A (lysine demethylase 1A): involved in, IEA

Genes annotated directly: involved in, IBA (6):
- SCUBE3 (signal peptide, CUB domain and EGF like domain containing 3)
- ACTN2 (actinin alpha 2)
- SCUBE1 (signal peptide, CUB domain and EGF like domain containing 1)
- DAG1 (dystroglycan 1)
- SCUBE2 (signal peptide, CUB domain and EGF like domain containing 2)
- ACTN3 (actinin alpha 3)

Further genes annotated to more specific terms (82):
- PDGFRB (platelet derived growth factor receptor beta)
- TMOD3 (tropomodulin 3)
- MYBPHL (myosin binding protein H like)
- TCAP (titin-cap)
- BMPR1A (bone morphogenetic protein receptor type 1A)
- MYORG (myogenesis regulating glycosidase)
- PGM5 (phosphoglucomutase 5)
- CAV2 (caveolin 2)
- DYSF (dysferlin)
- KLHL40 (kelch like family member 40)
- MYOM2 (myomesin 2)
- PDGFRA (platelet derived growth factor receptor alpha)
- LMOD3 (leiomodin 3)
- CSRP3 (cysteine and glycine rich protein 3)
- MYOF (myoferlin)
- TNNT3 (troponin T3, fast skeletal type)
- HEY2 (hes related family bHLH transcription factor with YRPW motif 2)
- PRICKLE1 (prickle planar cell polarity protein 1)
- KLHL41 (kelch like family member 41)
- LMOD1 (leiomodin 1)
- MYOD1 (myogenic differentiation 1)
- CSRP1 (cysteine and glycine rich protein 1)
- TTN (titin)
- SELENON (selenoprotein N)
- ALPK3 (alpha kinase 3)
- SHOX2 (SHOX homeobox 2)
- PLEC (plectin)
- TMOD4 (tropomodulin 4)
- FER1L5 (fer-1 like family member 5)
- MYL12B (myosin light chain 12B)
- MYBPC3 (myosin binding protein C3)
- TBX5 (T-box transcription factor 5)
- TNNT1 (troponin T1, slow skeletal type)
- MYBPH (myosin binding protein H)
- MYOM1 (myomesin 1)
- TMEM182 (transmembrane protein 182)
- MYOZ3 (myozenin 3)
- MYOM3 (myomesin 3)
- WDR1 (WD repeat domain 1)
- SIX1 (SIX homeobox 1)
- A0A8I3PVT0
- ACTA1 (actin alpha 1, skeletal muscle)
- MYLK3 (myosin light chain kinase 3)
- CASQ2 (calsequestrin 2)
- FLII (FLII actin remodeling protein)
- EDNRA (endothelin receptor type A)
- A0A8I3PEZ2
- ENG (endoglin)
- ANHX (anomalous homeobox)
- EFEMP2 (EGF containing fibulin extracellular matrix protein 2)
- FHOD3 (formin homology 2 domain containing 3)
- RYR1 (ryanodine receptor 1)
- LRRC10 (leucine rich repeat containing 10)
- A0A8I3Q9G4
- NEB (nebulin)
- BMP10 (bone morphogenetic protein 10)
- LMOD2 (leiomodin 2)
- MAML1 (mastermind like transcriptional coactivator 1)
- A0A8I3ML75
- MYH11 (myosin heavy chain 11)
- NEBL (nebulette)
- IGSF22 (immunoglobulin superfamily member 22)
- SIX4 (SIX homeobox 4)
- ALPK2 (alpha kinase 2)
- MYBPC1 (myosin binding protein C1)
- ASB2 (ankyrin repeat and SOCS box containing 2)
- ISL1 (ISL LIM homeobox 1)
- TMOD1 (tropomodulin 1)
- FHL2 (four and a half LIM domains 2)
- CFLAR (CASP8 and FADD like apoptosis regulator)
- MYPN (myopalladin)
- NKX2-6 (NK2 homeobox 6)
- NRAP (nebulin related anchoring protein)
- MYBPC2 (myosin binding protein C2)
- MYOZ2 (myozenin 2)
- PROX1 (prospero homeobox 1)
- CSRP2 (cysteine and glycine rich protein 2)
- MYH7 (myosin heavy chain 7)
- SDC1 (syndecan 1)
- NEURL2 (neuralized E3 ubiquitin protein ligase 2)
- TNNT2 (troponin T2, cardiac type)
- NOTCH1 (notch receptor 1)
